pumping asynchronous
Caenorhabditis elegans, WormBase phenotype annotations

The rhythmic contractions of pharyngeal compartments are no longer synchronized compared to control. In C. elegans the corpus and terminal bulb normally contract simultaneously.

Identifier: WBPhenotype:0000329
Parent terms: is a pharyngeal pumping rate variant

Genes whose perturbation gives this phenotype (4):
- eat-3 (Dynamin-like GTPase OPA1, mitochondrial): (allele) WB:WBVar00000005
- eat-5 (Innexin eat-5): (allele) WBPaper00001709
- frh-1 (Frataxin, mitochondrial): (RNAi) WBPaper00028282
- vav-1 (Protein vav;Protein vav-1): (allele) WBPaper00026850
